# ENDOCRINE PANCREAS

Organism: Homo sapiens
Source: Enrichr library TISSUES Experimental 2025
Set type: genes or proteins expressed in a tissue or cell type
Resource: https://tissues.jensenlab.org/Search

Genes (877):
DYNLT1 DDX17 TSC22D3 SF3B2 SST BUD31 TRAM1 ACTR10 ATP5F1B RPL9 TMEM70 PDIA6 SEPTIN2 SLC4A4 NDUFAB1 ZGRF1 ZMIZ1 PPY RPS17 HSD17B12 GHITM ARF4 C3 HSP90AB1 RETSAT
KLK1 KDELR2 ENO1 ATP5MC2 PPT1 ZC3H11A DEPP1 OLA1 RPS5 ANP32B PSMB7 NSA2 SINHCAF PSMG2 POLR1D DYNLRB1 EPB41L4B VMP1 EIF3E PCSK1 CD81 HNRNPH2 TXNL4A SRSF5 KIF20B
DDOST TMSB4X LYZ TERF2IP UBE2E1 ANXA11 POLR2L S100A8 CD164 EIF1B EMC7 SOAT1 GLUL MYL6 RPL36AL RPL22 CALM1 ALKBH5 FARSB ATP6AP1 RPS16 TSC22D1 ATXN10 RIN2 NDUFV2
VTA1 SNX22 ARL6IP5 SCOC IGFBP7 PEA15 EML6 ITGB1 FZR1 BNIP3 PRDX1 CELA2A KCMF1 IFITM1 NOB1 MTIF3 NPM1 RGS2 CEBPB AZGP1 CTSL PSMA3 APP GABBR1 MGST3
PFDN5 FKBP2 ATP6AP2 ACADVL TOMM20 CTRB2 CLPS COX5B CXCL10 DNAJC5 FKBP1C RPS19 AMY2B ARFIP2 CSTB RSPH10B RPL38 COMMD3 AFTPH CCT4 IFI35 MTPN PTP4A1 SYT4 NDUFB8
HADHB HSPD1 TXNDC17 COX6C CHORDC1 REEP5 TMED2 ATP5PD SDCBP ANXA4 PPIB PLA2G1B SPCS1 SEC11C AHCYL1 SERINC3 GANAB NDUFB1 HSPA5 RPL32 HMGN3 NEDD8 PPP1R1A KARS1 SRSF3
DNAJB9 RAB23 GCG REG3A UQCRH CD63 PNLIP LRPAP1 LRIG1 LAMP1 UQCRFS1 PARK7 NME7 TUBA1A PRSS58 RPS13 RAB1A NPY TCEAL6 COX5A CYB5R3 RPN1 PCBP2 PTGES3 RPL10A
ARID5B COPB2 OCIAD1 SARAF PDCD6IP MORF4L1 EEF1D BHLHE40 SPATA9 WNK4 CDIPT RPL34 SMDT1 SGK1 ATP5F1E ARL8B PPP2CB NGRN RPL5 CHGB ENPP2 QPCT RHOB CBX6 EIF3CL
RPS15 NDUFS5 CUTA CLU PDIA3 MAT2A CFAP45 GNB1 YWHAH ACLY TTBK1 YWHAE ADAR DRC2 PDXDC1 FUS CAPNS1 HSPA1B MANF CEBPD SERPINI1 PUM1 COX14 ZNF786 AMY1A
KIF5B TXNL1 FBXO7 EIF3H VPS51 PSMC1 HSPA8 DDR1 SERF1A LTBR UQCRQ ANXA6 LRP10 INSR NONO IGBP1 NPPC RPS26 CEL RPS7 KLHDC2 CPE GNAS SEMA4B CXCL8
COX7A2L WDR82 DNAAF3 YWHAZ TLE5 ZNF91 DCTN3 NFE2L2 TCEAL4 COL6A3 TOMM40 NFE2L1 RPN2 ATP5PF S100A10 CCDC73 PTTG1IP PTGS2 LCN2 SLC38A1 PAX6 EIF3I RPL36A RPS15A SRP14
COX4I1 NOP10 PACSIN2 IL6ST NAMPT PEBP1 DEFB1 DDX5 PLIN2 METTL9 RPL19 RPL11 TMEM214 LRRC47 GC DSPP SQSTM1 SEC11A BEX2 TMEM14B LAMTOR1 GATM MMP7 BMP6 PCBP1
TOB1 CYCS COXFA4 SOD2 PNLIPRP1 SRPRA ARL6IP1 PLTP DLK1 CST3 SEC61B PSMA4 COX6A1 SEC61G EPAS1 LTA4H ATP5MK CLIC1 MYL12A SNRPB SEPTIN7 SOD1 FAU LAPTM4B EIF4H
TMEM59 DDAH2 SERPINI2 MCCD1 SERPINF1 ARL6IP4 TRIR ARPC2 RPS14 PRDX4 EIF3F NPTX2 CTRL YME1L1 RPL14 RPL27A SEC62 CYSTM1 MYO10 ANXA5 CCT8 UBE2D3 VAMP8 PABPC4 GNG5
XRCC5 REC114 QARS1 UBB CMPK1 SCAND3 RRAGA TMSB10 SNX32 STXBP1 EDF1 TMED3 NNMT GP2 MOAP1 RPL4 ICAM1 BEX3 ATP6V0D1 PRDX5 GRTP1 GYG1 NDUFB9 ENSA APMAP
DNAJA1 HNRNPC CS SELENOW TCEA1 ATP1B3 DCTN2 TMOD1 TNFRSF21 LAPTM4A CITED2 KMT5C MTCH1 SPARCL1 RPL27 TBCA FSCB REXO2 IRAK1 IFI30 C1R RPS4X ARHGDIB MDH2 SF3B1
PSME2 RBM39 IMPA2 ARV1 MYC ARFGAP3 RBP4 NAP1L1 EPCAM PHB2 DHRS3 SNW1 EIF3D RWDD1 SRGN YWHAQ TPD52 RAN UBL5 RPL35 H2AZ1 RPL6 TKT DUSP12 CCT7
SELENOT NFKBIA PGK1 SCGN LMBRD1 ZCRB1 GOLPH3 SERPINA1 CCNG1 KIF23 SLC39A14 TOMM7 SRSF1 DDX56 ERP29 SLC6A17 EIF4B SNRPD3 LGALS3 HNRNPA2B1 PRAM1 RACK1 UBC ZFP36 LAMTOR5
AKR1B1 RPL23 ARPC3 SLC38A10 ECHS1 ZNF706 TRIM28 DYNLT3 SCG2 HEXB CANX ALDH1A1 ROMO1 SRSF9 METTL5 PCNP FTH1 CLTA SDC4 MYL12B A1CF GADD45A RPL30 RPLP1 TMBIM6
PPA1 ERH HLA-DRA YBX3 CCT3 EIF4G2 CARHSP1 EIF3G SERINC1 TMT1A GPX3 SPG21 LDHA RHOA RAB11A COX6B1 VKORC1 HSP90AA1 SLC25A3 ATP5MJ SCD EPB41L5 SCGB2A1 NME2 NDUFA12
RPS9 AQP3 MT1M PLCD3 ALG5 NOSIP CDK2AP1 H2AC21 LASP1 PRICKLE4 CSDE1 ZNF146 CRELD2 VOPP1 HNRNPAB OAZ1 DSTN SRP9 HIF1A GABARAPL2 RPS25 HIGD1A RPS27A ITGAV GABARAP
H3-5 TM9SF2 NUP210L COX7B SNRPG SCG5 RPA3 GSN UQCRB CUZD1 PRKAR1A PLOD2 SGSM3 PSMB4 ATRAID CELA2B RPS27L TPI1 CSNK2B POLR2G REG3G ESD RAB1B ATP6V1D CRISPLD2
ZFAND5 MSL1 AMMECR1 MRPL3 ASS1 ASAP1 SEC13 CAP1 S100A9 ACTN1 HOPX NOMO1 TAX1BP1 NDUFB4 PTP4A2 JTB FAM120A BTG1 GOLGA3 SPINK1 ARCN1 JUND GINM1 GGACT SELENOF
ALDH9A1 ATF4 TIMM8B ERP44 KMT2E NDFIP1 EIF4A2 DDX55 CDK5RAP3 EIF4A3 AARS1 CXXC1 RPS3 CNDP2 CLTC RPL18 TTR WDR45B NPC2 TMEM176B GDI1 INSM1 ATP5F1A FKBP11 U2AF1
GADD45B OTUD6B SFTPA2 RBBP7 CREG1 FABP4 SSR4 RPS11 POGZ EIF4A1 PGM1 SRRM2 TMED9 DDIT4 TUFM HMGN1 MAP1LC3B HSPE1 CCNC ACTR3 XKR8 PDK4 PFN2 INS-IGF2 NDUFA1
BNIP3L ITM2B ESYT2 SSR1 RNPS1 OLFM4 VDAC2 CCT5 PSMA1 S100A5 CKAP4 HNRNPH1 ATP5F1D TMEM176A CIRBP AGAP3 SLC7A5 NCOA4 TSPAN13 EEF1B2 VPS52 ARGLU1 PPP2R1A RTCB RSF1
AMY2A GNL3 FDFT1 NDUFV1 PPP1CC TPT1 AUP1 STAU1 B2M NSRP1 S100A11 HINT1 IER2 ZNF207 RBFOX2 CWC22 COPB1 TIMP1 ATP5MC3 IAPP RPL37 PLEKHA7 DDX24 MYL6B ATP6V1B2
RPL28 YWHAB RTN3 NDUFC1 HDLBP PGAM4 ATP5PO ZNF28 RPS23 CHGA UBA1 SEC31A ARHGAP18 A2M EEF2 NDRG1 BZW1 SERPINB6 RPL35A NDUFB11 NELFE SERPING1 PDCD4 CALM2 MCL1
ANXA7 FLOT1 STAT3 SH3YL1 EIF3L ZNF75A PCSK1N EIF3M PRCP MLF2 HLA-E ACD LSM3 REG1B PFN1 CPB1 HAX1 EIF3K H3-3B MRPL57 SNU13 MORF4L2 MAGED1 BTG2 RRBP1
JAK1 INO80B PSMD6 CPA2 DNAJC12 RPLP2 RPL37A SARS1 MYO18B DYNLL1 TMA7 TXNIP NOP53 VIM AARS2 NDUFB2 ATP6V1F PAPSS2 RBP1 SLIRP RPLP0 SLC25A5 UCHL1 MMADHC SERPINA3
MKNK2 ATP5PB RPS8 GCH1 HNRNPK NDUFAF3 XBP1 UFC1 GLO1 HYOU1 XRCC6 GPX4 RPS24 SPCS2 FGL1 C1S GDI2 CTRC RAB13 TIMMDC1 P4HB PSMB3 NCKAP1 EIF1 NDUFC2
COX7A2 ST13 WDR83OS CNBP ITM2C ISCU PSMA6 HSPB1 ATP6V0C MRFAP1 RPS6 SKP1 RPL8 HNRNPR FBL MRPL52 SET NMRK1 ADCYAP1 ANAPC11 WDR6 ADM DHX32 RTRAF RPS3A
NUCB2 HERPUD1 CDPF1 R3HDM4 COX8A GRN PSMB2 HLA-DRB3 CALR TSPAN3 G0S2 SSR2 PJVK ALDH2 HSPA1A RPS29 COL1A2 FNTA RPL18A GARS1 MYRF POMP YBX1 NARS1 APOD
UBA52 DARS1 WNT3A TACSTD2 ADGRG1 SLC25A6 HSP90B1 REG1A SCG3 PSMB1 UGP2 CD74 ARMCX6 CPA1 PRR13 DAD1 RPS18 MXRA7 RING1 SPINT2 SERP1 ARPC5 GSTP1 CD59 RPS21
RNASEH2A USP48 RTN4 SAP18 RPS28 UQCR10 CD99 XPNPEP3 IGFBP4 IER3 TMEM147 TUBA4A SATB1 GSTO1 TMED10 MGP SLC25A18 DDX1 NOTCH2NLB PDLIM1 RPL39 ANPEP SF3B5 TEX35 CMTM6
CTSB PSMB6
